Receptor, ligand binding region
Caenorhabditis elegans, WormEnrichr library InterPro Domains 2019

Set type: genes whose proteins contain a domain or belong to a family

Genes (28):
- gcy-1 (Receptor-type guanylate cyclase gcy-1)
- gcy-15 (Receptor-type guanylate cyclase gcy-15)
- gcy-25 (Receptor-type guanylate cyclase gcy-25)
- gcy-29 (Receptor-type guanylate cyclase gcy-29)
- gcy-17 (Receptor-type guanylate cyclase gcy-17)
- glr-2 (Glutamate receptor 2)
- gbb-1 (G-protein coupled receptors family 3 profile domain-containing protein;Gamma-aminobutyric acid type B receptor subunit 1)
- gcy-14 (Receptor-type guanylate cyclase gcy-14)
- gcy-13 (Receptor-type guanylate cyclase gcy-13)
- gcy-22 (Receptor-type guanylate cyclase gcy-22)
- gcy-28 (Receptor-type guanylate cyclase gcy-28)
- gbb-2 (Gamma-aminobutyric acid type B receptor subunit 2)
- gcy-6 (Receptor-type guanylate cyclase gcy-6)
- gcy-8 (Receptor-type guanylate cyclase gcy-8)
- gcy-3 (Guanylate cyclase;Receptor-type guanylate cyclase gcy-3)
- gcy-4 (Receptor-type guanylate cyclase gcy-4)
- daf-11 (Receptor-type guanylate cyclase daf-11;guanylate cyclase)
- gcy-23 (Receptor-type guanylate cyclase gcy-23)
- gcy-5 (Receptor-type guanylate cyclase gcy-5)
- gcy-12 (Receptor-type guanylate cyclase gcy-12)
- gcy-9 (Receptor-type guanylate cyclase gcy-9)
- glr-1 (Glutamate receptor 1)
- gcy-19 (Guanylate cyclase)
- gcy-7 (Guanylate cyclase;Receptor-type guanylate cyclase gcy-7)
- mgl-1 (G-protein coupled receptors family 3 profile domain-containing protein;putative metabotropic glutamate receptor mgl-1)
- gcy-2 (pseudo)
- gcy-18 (Receptor-type guanylate cyclase gcy-18)
- gcy-20 (Receptor-type guanylate cyclase gcy-20)
